Organism: Dictyostelium discoideum
Source: Gene Ontology annotations
Aspect: biological process
Evidence codes: IBA biological aspect of ancestor

Genes annotated directly (1):
- ucpC (mitochondrial 2-oxoglutarate/malate carrier protein): involved in, IBA

GO term: thiosulfate transport
The directed movement of thiosulfate into, out of or within a cell, or between cells, by means of some agent such as a transporter or pore.
Identifier: GO:0015709
Synonyms: thiosulphate transport
Parent terms: is a inorganic anion transport; is a sulfur compound transport
